Set: Acute myeloblastic leukemia with maturation ORPHA:98834
Species: Homo sapiens
Database: Enrichr library Orphanet Augmented 2021
Set type: genes associated with a disease
Resource: http://www.orphadata.org/

Genes (103):
- ANP32A (acidic nuclear phosphoprotein 32 family member A)
- ANP32E (acidic nuclear phosphoprotein 32 family member E)
- ARHGAP19 (Rho GTPase activating protein 19)
- BCLAF1 (BCL2 associated transcription factor 1)
- BEND4 (BEN domain containing 4)
- BLM (BLM RecQ like helicase)
- CDC7 (cell division cycle 7)
- CDCA7 (cell division cycle associated 7)
- CEBPZ (CCAAT enhancer binding protein zeta)
- CEP57 (centrosomal protein 57)
- CHD1 (chromodomain helicase DNA binding protein 1)
- COCH (cochlin)
- CPSF6 (cleavage and polyadenylation specific factor 6)
- CPXM1 (carboxypeptidase X, M14 family member 1)
- CRYGD (crystallin gamma D)
- CTDSPL2 (CTD small phosphatase like 2)
- CTSG (cathepsin G)
- DHX15 (DEAH-box helicase 15)
- DHX9 (DExH-box helicase 9)
- EEF1B2 (eukaryotic translation elongation factor 1 beta 2)
- EIF3E (eukaryotic translation initiation factor 3 subunit E)
- EIF4B (eukaryotic translation initiation factor 4B)
- FLT3 (fms related receptor tyrosine kinase 3)
- FUBP1 (far upstream element binding protein 1)
- HDAC2 (histone deacetylase 2)
- HMGB1 (high mobility group box 1)
- HMGB2 (high mobility group box 2)
- HMGN1 (high mobility group nucleosome binding domain 1)
- HNRNPA1 (heterogeneous nuclear ribonucleoprotein A1)
- HNRNPC (heterogeneous nuclear ribonucleoprotein C)
- HNRNPDL (heterogeneous nuclear ribonucleoprotein D like)
- HNRNPH1 (heterogeneous nuclear ribonucleoprotein H1)
- HNRNPU (heterogeneous nuclear ribonucleoprotein U)
- IGLL1 (immunoglobulin lambda like polypeptide 1)
- IQCB1 (IQ motif containing B1)
- KIT (KIT proto-oncogene, receptor tyrosine kinase)
- LARS1 (leucyl-tRNA synthetase 1)
- MATR3 (matrin 3)
- MBTD1 (mbt domain containing 1)
- MCM6 (minichromosome maintenance complex component 6)
- MIS18BP1 (MIS18 binding protein 1)
- MSH2 (mutS homolog 2)
- MSH6 (mutS homolog 6)
- MTF2 (metal response element binding transcription factor 2)
- MTREX (Mtr4 exosome RNA helicase)
- MYB (MYB proto-oncogene, transcription factor)
- NAP1L1 (nucleosome assembly protein 1 like 1)
- NASP (nuclear autoantigenic sperm protein)
- NPM1 (nucleophosmin 1)
- NUDT21 (nudix hydrolase 21)
- NUP54 (nucleoporin 54)
- PARP1 (poly(ADP-ribose) polymerase 1)
- PRPF38A (pre-mRNA processing factor 38A)
- PRPF40A (pre-mRNA processing factor 40A)
- PRSS57 (serine protease 57)
- PSIP1 (PC4 and SRSF1 interacting protein 1)
- PTMA (prothymosin alpha)
- RBMX (RNA binding motif protein X-linked)
- RNF138 (ring finger protein 138)
- RPL22 (ribosomal protein L22)
- RPL4 (ribosomal protein L4)
- RPL5 (ribosomal protein L5)
- RPL7 (ribosomal protein L7)
- RPS23 (ribosomal protein S23)
- RPS24 (ribosomal protein S24)
- RPS3A (ribosomal protein S3A)
- RPS4X (ribosomal protein S4 X-linked)
- RPS6 (ribosomal protein S6)
- RSL24D1 (ribosomal L24 domain containing 1)
- SET (SET nuclear proto-oncogene)
- SF3B1 (splicing factor 3b subunit 1)
- SFPQ (splicing factor proline and glutamine rich)
- SIRT1 (sirtuin 1)
- SLC7A3 (solute carrier family 7 member 3)
- SMARCA5 (SNF2 related chromatin remodeling ATPase 5)
- SMARCAD1 (SNF2 related chromatin remodeling ATPase with DExD box 1)
- SMARCC1 (SWI/SNF related BAF chromatin remodeling complex subunit C1)
- SMC3 (structural maintenance of chromosomes 3)
- SPINK2 (serine peptidase inhibitor Kazal type 2)
- SRSF1 (serine and arginine rich splicing factor 1)
- SRSF10 (serine and arginine rich splicing factor 10)
- SRSF3 (serine and arginine rich splicing factor 3)
- SUPT16H (SPT16 homolog, facilitates chromatin remodeling subunit)
- SYNCRIP (synaptotagmin binding cytoplasmic RNA interacting protein)
- TAF4B (TATA-box binding protein associated factor 4b)
- TARBP1 (tRNA guanosine 2 -O-methyltransferase TARBP1)
- TCERG1 (transcription elongation regulator 1)
- TERF1 (telomeric repeat binding factor 1)
- TFAM (transcription factor A, mitochondrial)
- TMPO (thymopoietin)
- TOP2B (DNA topoisomerase II beta)
- TRA2B (transformer 2 beta homolog)
- TRIM71 (tripartite motif containing 71)
- U2SURP (U2 snRNP associated SURP domain containing)
- UBA2 (ubiquitin like modifier activating enzyme 2)
- UGT3A2 (UDP glycosyltransferase family 3 member A2)
- USP1 (ubiquitin specific peptidase 1)
- USP44 (ubiquitin specific peptidase 44)
- VRK1 (VRK serine/threonine kinase 1)
- WRN (WRN RecQ like helicase)
- XRCC5 (X-ray repair cross complementing 5)
- ZNF92 (zinc finger protein 92)
- ZRANB2 (zinc finger RANBP2-type containing 2)
